HOXA10 (homeobox A10)
Homo sapiens, TransmiR v3, literature

Activated microRNAs (6):
- hsa-let-7c: PMID 24736844
- hsa-mir-125b-1: PMID 24736844
- hsa-mir-125b-2: PMID 24736844
- hsa-mir-99a: PMID 24736844
- hsa-let-7a: PMID 24736844
- hsa-mir-100: PMID 24736844
